# GO0001655 urogenital system development

Organism: Mus musculus
Source: miEAA, miRWalk GO mature

microRNAs (7):
mmu-miR-425-5p mmu-miR-149-5p mmu-miR-30e-5p mmu-miR-301b-3p mmu-miR-7b-5p mmu-miR-468-3p mmu-let-7b-5p
